PMC9614539-2021 279889 PAOLILLO TABS1 SUPPL.xlsx-DNR-R DOWN-genes
Homo sapiens, Enrichr library Rummagene signatures

Study: PMC9614539
Set type: gene sets mined from supplementary tables of open-access papers
Resource: https://rummagene.com/

Labelled down (241):
IGLL1, ZNF260, PCGF2, NIPA1, TCTN2, CMTM8, RIMBP3C, RBM12B, SLC7A7, TPD52, COL2A1, TNNI3, TEX15, HOXB9, RHBDD1, GJC1, ZNF708, IGF2BP2, OXTR, CWC25, TAF7, CREB5, WDR17, PIGW, SEMA3F,
AMY2A, MAP7, CA11, MYRIP, ERBB2, ZNF716, CTTNBP2NL, STAT5A, PSMC3IP, MAP3K12, ILDR2, MAGI1, USP2, IGLL5, ATP6V0A1, LRRC37A, ZNF718, FAM78B, IGFBP2, PELI2, ZNF583, SMIM17, NEO1, RPLP0P6, LCA5,
PEX5L, ADD2, WNK4, HDHD3, HPSE, AMY1A, ARHGAP5, P3H4, OAS1, GIMAP6, IGFBP4, KANSL1, BICDL1, CD2, ZNF551, CFAP210, ADORA2B, SPAG16, LPL, XYLT1, RAB11FIP4, SH3RF3, RDM1, LRRC37A2, TSPOAP1,
FBXL20, ZNF732, KCNN4, CMPK2, ENPP3, CDK5R1, KBTBD7, FUCA1, KIAA0040, KIF18B, IL23R, IGFBPL1, ZNF117, INHBE, STMN3, ZNF90, CXXC5, ZNF490, COCH, ARHGAP23, MYO19, RPLP0, PTK7, ZNF728, CNKSR1,
NCALD, AMY2B, DPF1, DIPK1B, PGAP3, PDZD7, GHDC, NMS, MROH6, SIGLEC14, ROBO3, CNTNAP1, TREML2, MS4A7, PKP2, ACBD4, GNPTG, SUZ12, MAP3K14, SLC40A1, STYK1, STAT5B, MLLT6, GIMAP4, ZNF595,
LRFN3, RIMS3, ZNF582, ZNF32, RPL27, CD79A, TERT, LRRC43, AKAP5, CCR7, LRRC37B, SELENOW, EPN2, PLCH1, DPF3, KCNA6, TMBIM1, TMEM145, PCNX2, ARHGAP22, SPNS2, FSTL5, AMY1C, FUT7, SLC22A16,
CSTF2T, MAP4K1, PADI2, HAAO, NKIRAS2, IGSF9B, RNF144A, KCNH8, NECTIN1, TADA2A, GLI1, DNAAF3, PSMD5, RNFT2, GALNT14, RIMBP3B, MACROH2A2, SLFN13, RLIM, ATAD5, SH3BGRL2, GDPD1, ST14, ANO9, MARK1,
BRCA1, DNAAF19, SLA2, NTSR1, TCEA3, MTARC2, FGFBP3, LRIG3, ADRB1, FANCF, GCA, KLF9, PTGFRN, HMGA2, MEGF6, SLIT2, PTPN14, SH2D4A, RAB6B, ENPP4, OTUB2, FRMD4B, SLFN11, ZFP30, CES3,
MAP2K6, CEP70, SYNRG, CYB5A, LIPN, BMAL1, MAPT, MED24, WASF3, PLXNB2, CD40, ZNF726, CHFR, NFATC2, DRC10, STXBP5L, SYCP2, ZNF790, SPNS3, ZNF670, TGM1, IFI35, ABHD17C, ZNF709, TESPA1,
MRPL45, AMY1B, RIMBP3, ANKEF1, ZFP14, CGREF1, CCND2, HSPA2, RPS6KA3, CPT1A, CD74, LRRC37A3, GGT7, AMDHD2, HEXIM2, SIGLEC5
